Organism: Mus musculus
Source: miEAA, GO Annotations indirect mature

microRNAs (1):
- mmu-miR-202-3p

microRNA set: regulation of dendritic cell dendrite assembly (GO:2000547)
